congenital muscular dystrophy
Drosophila melanogaster, Alliance of Genome Resources disease annotations

A muscular dystrophy that is characterized by diminished muscle tone (hypotonia), progressive muscle weakness and degeneration (atrophy), abnormally fixed joints, spinal rigidity, and delays in reaching motor milestones such as sitting or standing unassisted.

Identifier: DOID:0050557
Synonyms: CMD
Parent terms: is a physical disorder; is a muscular dystrophy
Child terms with annotated genes: Walker-Warburg syndrome (7); congenital muscular dystrophy with rapid progression (1); congenital muscular dystrophy with cataracts and intellectual disability (2); megaconial type congenital muscular dystrophy (1); congenital merosin-deficient muscular dystrophy 1A (1); congenital muscular dystrophy due to integrin alpha-7 deficiency (1); congenital muscular dystrophy due to LMNA mutation (2); muscular dystrophy-dystroglycanopathy (10)
Evidence codes: IEA electronic annotation

Associated genes (4):
- LamC (Lamin C): implicated via orthology, IEA based on lmn-1 (Cel)
- Membrin (membrin): implicated via orthology, IEA based on GOSR2 (Hsa)
- Dhc64C (Dynein heavy chain 64C): implicated via orthology, IEA based on DYN1 (Sce)
- Lam (Lamin): implicated via orthology, IEA based on lmn-1 (Cel)

Further genes annotated to more specific terms (14):
- Bet1 (Blocked early in transport 1)
- CG2201 (uncharacterized protein)
- rt (rotated abdomen)
- mew (multiple edematous wings)
- CG9784 (uncharacterized protein)
- tw (twisted)
- Gmppb (GDP-mannose pyrophosphorylase B)
- wb (wing blister)
- Dg (Dystroglycan)
- CG6805 (uncharacterized protein)
- Dpm3 (Dolichyl-phosphate mannosyltransferase subunit 3)
- CG15483 (uncharacterized protein)
- CG3253 (uncharacterized protein)
- CG15651 (uncharacterized protein)
